maintenance of translational fidelity
Macaca mulatta, Gene Ontology annotations

Suppression of the occurrence of translational errors, such as codon-anticodon mis-paring, during the process of translation of a protein using an mRNA template.

Identifier: GO:1990145
Parent terms: is a macromolecule biosynthetic process; part of translation
Aspect: biological process
Evidence codes: IBA biological aspect of ancestor

Genes annotated directly: involved in, IBA (5):
CDKAL1 A0A5F8AD93 A0A5F8A474 LOC706087 LOC711318
